# RBM39 (RNA binding motif protein 39) (part 3 of 6)

Organism: Homo sapiens
Source: GTRD 20.06
Method: at least one ChIP-seq meta-cluster of the factor in the promoter, -1000 to +100 bp from the transcription start site

Bound genes, continued:
ENSG00000253695, ENSG00000253720, ENSG00000253779, ENSG00000253798, ENSG00000253853, ENSG00000253882, ENSG00000253913, ENSG00000253917, ENSG00000253920, ENSG00000254027, ENSG00000254333, ENSG00000254348, ENSG00000254363, ENSG00000254483, ENSG00000254553, ENSG00000254610, ENSG00000254635, ENSG00000254678, ENSG00000254699, ENSG00000254732, ENSG00000254762, ENSG00000254791, ENSG00000254854, ENSG00000254860, ENSG00000254929,
ENSG00000255045, ENSG00000255050, ENSG00000255054, ENSG00000255057, ENSG00000255073, ENSG00000255104, ENSG00000255139, ENSG00000255145, ENSG00000255198, ENSG00000255234, ENSG00000255236, ENSG00000255254, ENSG00000255267, ENSG00000255292, ENSG00000255326, ENSG00000255339, ENSG00000255432, ENSG00000255439, ENSG00000255507, ENSG00000255508, ENSG00000255513, ENSG00000255533, ENSG00000255568, ENSG00000255575, ENSG00000255642,
ENSG00000255663, ENSG00000255734, ENSG00000255835, ENSG00000255864, ENSG00000255872, ENSG00000255909, ENSG00000255921, ENSG00000255949, ENSG00000255966, ENSG00000255992, ENSG00000256028, ENSG00000256030, ENSG00000256035, ENSG00000256073, ENSG00000256100, ENSG00000256164, ENSG00000256196, ENSG00000256206, ENSG00000256248, ENSG00000256343, ENSG00000256377, ENSG00000256378, ENSG00000256407, ENSG00000256500, ENSG00000256514,
ENSG00000256566, ENSG00000256591, ENSG00000256646, ENSG00000256720, ENSG00000256742, ENSG00000256843, ENSG00000256861, ENSG00000256925, ENSG00000256950, ENSG00000256966, ENSG00000256969, ENSG00000256982, ENSG00000257065, ENSG00000257129, ENSG00000257135, ENSG00000257155, ENSG00000257221, ENSG00000257252, ENSG00000257303, ENSG00000257327, ENSG00000257341, ENSG00000257433, ENSG00000257488, ENSG00000257489, ENSG00000257512,
ENSG00000257564, ENSG00000257569, ENSG00000257599, ENSG00000257718, ENSG00000257767, ENSG00000257800, ENSG00000257808, ENSG00000257818, ENSG00000257830, ENSG00000257921, ENSG00000258017, ENSG00000258038, ENSG00000258086, ENSG00000258101, ENSG00000258168, ENSG00000258230, ENSG00000258256, ENSG00000258325, ENSG00000258384, ENSG00000258446, ENSG00000258457, ENSG00000258465, ENSG00000258474, ENSG00000258539, ENSG00000258568,
ENSG00000258569, ENSG00000258595, ENSG00000258653, ENSG00000258658, ENSG00000258665, ENSG00000258668, ENSG00000258674, ENSG00000258691, ENSG00000258704, ENSG00000258728, ENSG00000258790, ENSG00000258881, ENSG00000258957, ENSG00000258999, ENSG00000259059, ENSG00000259060, ENSG00000259066, ENSG00000259080, ENSG00000259098, ENSG00000259100, ENSG00000259130, ENSG00000259132, ENSG00000259164, ENSG00000259171, ENSG00000259251,
ENSG00000259316, ENSG00000259319, ENSG00000259347, ENSG00000259349, ENSG00000259353, ENSG00000259370, ENSG00000259424, ENSG00000259433, ENSG00000259467, ENSG00000259498, ENSG00000259522, ENSG00000259529, ENSG00000259570, ENSG00000259579, ENSG00000259595, ENSG00000259621, ENSG00000259685, ENSG00000259687, ENSG00000259700, ENSG00000259709, ENSG00000259738, ENSG00000259753, ENSG00000259755, ENSG00000259784, ENSG00000259786,
ENSG00000259788, ENSG00000259826, ENSG00000259827, ENSG00000259843, ENSG00000259867, ENSG00000259943, ENSG00000259984, ENSG00000260000, ENSG00000260007, ENSG00000260018, ENSG00000260031, ENSG00000260051, ENSG00000260057, ENSG00000260082, ENSG00000260093, ENSG00000260148, ENSG00000260156, ENSG00000260170, ENSG00000260173, ENSG00000260213, ENSG00000260219, ENSG00000260233, ENSG00000260249, ENSG00000260274, ENSG00000260281,
ENSG00000260285, ENSG00000260318, ENSG00000260338, ENSG00000260342, ENSG00000260350, ENSG00000260352, ENSG00000260404, ENSG00000260411, ENSG00000260430, ENSG00000260475, ENSG00000260493, ENSG00000260498, ENSG00000260519, ENSG00000260526, ENSG00000260565, ENSG00000260572, ENSG00000260584, ENSG00000260608, ENSG00000260641, ENSG00000260664, ENSG00000260669, ENSG00000260688, ENSG00000260729, ENSG00000260735, ENSG00000260742,
ENSG00000260774, ENSG00000260778, ENSG00000260874, ENSG00000260899, ENSG00000260914, ENSG00000260924, ENSG00000260927, ENSG00000261002, ENSG00000261017, ENSG00000261029, ENSG00000261067, ENSG00000261071, ENSG00000261147, ENSG00000261197, ENSG00000261202, ENSG00000261242, ENSG00000261348, ENSG00000261423, ENSG00000261427, ENSG00000261431, ENSG00000261437, ENSG00000261439, ENSG00000261459, ENSG00000261471, ENSG00000261485,
ENSG00000261514, ENSG00000261522, ENSG00000261553, ENSG00000261574, ENSG00000261575, ENSG00000261595, ENSG00000261691, ENSG00000261717, ENSG00000261761, ENSG00000261832, ENSG00000261884, ENSG00000261886, ENSG00000262099, ENSG00000262294, ENSG00000262304, ENSG00000262352, ENSG00000262481, ENSG00000262560, ENSG00000262583, ENSG00000262587, ENSG00000262633, ENSG00000262651, ENSG00000262660, ENSG00000262681, ENSG00000262691,
ENSG00000262879, ENSG00000263020, ENSG00000263063, ENSG00000263096, ENSG00000263125, ENSG00000263212, ENSG00000263293, ENSG00000263307, ENSG00000263345, ENSG00000263370, ENSG00000263585, ENSG00000263627, ENSG00000263809, ENSG00000263829, ENSG00000263884, ENSG00000263917, ENSG00000263963, ENSG00000264066, ENSG00000264070, ENSG00000264138, ENSG00000264148, ENSG00000264187, ENSG00000264300, ENSG00000264431, ENSG00000264443,
ENSG00000264488, ENSG00000264538, ENSG00000264545, ENSG00000264575, ENSG00000264668, ENSG00000264772, ENSG00000264914, ENSG00000264920, ENSG00000264970, ENSG00000265008, ENSG00000265028, ENSG00000265168, ENSG00000265313, ENSG00000265342, ENSG00000265451, ENSG00000265818, ENSG00000265888, ENSG00000265897, ENSG00000266086, ENSG00000266120, ENSG00000266202, ENSG00000266575, ENSG00000266604, ENSG00000266648, ENSG00000266824,
ENSG00000266865, ENSG00000266929, ENSG00000266950, ENSG00000266955, ENSG00000266969, ENSG00000267001, ENSG00000267002, ENSG00000267059, ENSG00000267063, ENSG00000267084, ENSG00000267110, ENSG00000267121, ENSG00000267140, ENSG00000267144, ENSG00000267147, ENSG00000267166, ENSG00000267174, ENSG00000267179, ENSG00000267191, ENSG00000267228, ENSG00000267239, ENSG00000267261, ENSG00000267265, ENSG00000267268, ENSG00000267280,
ENSG00000267282, ENSG00000267299, ENSG00000267314, ENSG00000267321, ENSG00000267322, ENSG00000267334, ENSG00000267335, ENSG00000267340, ENSG00000267395, ENSG00000267416, ENSG00000267417, ENSG00000267418, ENSG00000267422, ENSG00000267472, ENSG00000267475, ENSG00000267518, ENSG00000267530, ENSG00000267532, ENSG00000267552, ENSG00000267570, ENSG00000267598, ENSG00000267618, ENSG00000267629, ENSG00000267634, ENSG00000267642,
ENSG00000267658, ENSG00000267662, ENSG00000267676, ENSG00000267681, ENSG00000267725, ENSG00000267740, ENSG00000267750, ENSG00000267751, ENSG00000267760, ENSG00000267827, ENSG00000267852, ENSG00000267858, ENSG00000267905, ENSG00000267952, ENSG00000267980, ENSG00000267986, ENSG00000268061, ENSG00000268107, ENSG00000268163, ENSG00000268173, ENSG00000268186, ENSG00000268230, ENSG00000268266, ENSG00000268364, ENSG00000268400,
ENSG00000268510, ENSG00000268614, ENSG00000268643, ENSG00000268723, ENSG00000268744, ENSG00000268750, ENSG00000268784, ENSG00000268790, ENSG00000268858, ENSG00000268870, ENSG00000268889, ENSG00000268957, ENSG00000269026, ENSG00000269038, ENSG00000269054, ENSG00000269095, ENSG00000269110, ENSG00000269139, ENSG00000269181, ENSG00000269303, ENSG00000269304, ENSG00000269307, ENSG00000269352, ENSG00000269403, ENSG00000269476,
ENSG00000269514, ENSG00000269516, ENSG00000269533, ENSG00000269580, ENSG00000269590, ENSG00000269646, ENSG00000269711, ENSG00000269749, ENSG00000269755, ENSG00000269837, ENSG00000269859, ENSG00000269921, ENSG00000269961, ENSG00000269968, ENSG00000270024, ENSG00000270069, ENSG00000270136, ENSG00000270177, ENSG00000270243, ENSG00000270299, ENSG00000270316, ENSG00000270332, ENSG00000270344, ENSG00000270347, ENSG00000270354,
ENSG00000270419, ENSG00000270435, ENSG00000270441, ENSG00000270532, ENSG00000270562, ENSG00000270604, ENSG00000270607, ENSG00000270673, ENSG00000270761, ENSG00000270775, ENSG00000270799, ENSG00000270842, ENSG00000270876, ENSG00000270914, ENSG00000270927, ENSG00000270982, ENSG00000270993, ENSG00000271022, ENSG00000271040, ENSG00000271200, ENSG00000271335, ENSG00000271361, ENSG00000271443, ENSG00000271538, ENSG00000271576,
ENSG00000271581, ENSG00000271616, ENSG00000271714, ENSG00000271727, ENSG00000271741, ENSG00000271849, ENSG00000271853, ENSG00000271855, ENSG00000271857, ENSG00000271888, ENSG00000271918, ENSG00000271949, ENSG00000271991, ENSG00000272057, ENSG00000272081, ENSG00000272086, ENSG00000272104, ENSG00000272145, ENSG00000272146, ENSG00000272162, ENSG00000272170, ENSG00000272172, ENSG00000272192, ENSG00000272195, ENSG00000272205,
ENSG00000272259, ENSG00000272269, ENSG00000272273, ENSG00000272277, ENSG00000272282, ENSG00000272384, ENSG00000272410, ENSG00000272438, ENSG00000272455, ENSG00000272459, ENSG00000272523, ENSG00000272524, ENSG00000272525, ENSG00000272617, ENSG00000272645, ENSG00000272647, ENSG00000272657, ENSG00000272662, ENSG00000272663, ENSG00000272677, ENSG00000272679, ENSG00000272693, ENSG00000272721, ENSG00000272752, ENSG00000272762,
ENSG00000272772, ENSG00000272822, ENSG00000272853, ENSG00000272869, ENSG00000272888, ENSG00000272894, ENSG00000272896, ENSG00000272916, ENSG00000272921, ENSG00000272931, ENSG00000272933, ENSG00000272967, ENSG00000272994, ENSG00000273004, ENSG00000273049, ENSG00000273062, ENSG00000273106, ENSG00000273154, ENSG00000273155, ENSG00000273167, ENSG00000273179, ENSG00000273184, ENSG00000273189, ENSG00000273217, ENSG00000273269,
ENSG00000273270, ENSG00000273297, ENSG00000273299, ENSG00000273331, ENSG00000273340, ENSG00000273341, ENSG00000273432, ENSG00000273537, ENSG00000273571, ENSG00000273596, ENSG00000273623, ENSG00000273654, ENSG00000273674, ENSG00000273677, ENSG00000273998, ENSG00000274086, ENSG00000274259, ENSG00000274269, ENSG00000274346, ENSG00000274381, ENSG00000274430, ENSG00000274500, ENSG00000274547, ENSG00000274717, ENSG00000274730,
ENSG00000274740, ENSG00000274760, ENSG00000274798, ENSG00000274823, ENSG00000274874, ENSG00000274915, ENSG00000274977, ENSG00000275157, ENSG00000275198, ENSG00000275294, ENSG00000275359, ENSG00000275372, ENSG00000275386, ENSG00000275406, ENSG00000275515, ENSG00000275559, ENSG00000275613, ENSG00000275630, ENSG00000275645, ENSG00000275646, ENSG00000275666, ENSG00000275674, ENSG00000275772, ENSG00000275784, ENSG00000275811,
ENSG00000275944, ENSG00000275948, ENSG00000276087, ENSG00000276089, ENSG00000276105, ENSG00000276116, ENSG00000276141, ENSG00000276185, ENSG00000276229, ENSG00000276304, ENSG00000276386, ENSG00000276470, ENSG00000276494, ENSG00000276538, ENSG00000276570, ENSG00000276675, ENSG00000276771, ENSG00000276784, ENSG00000276805, ENSG00000276991, ENSG00000277013, ENSG00000277072, ENSG00000277108, ENSG00000277112, ENSG00000277142,
ENSG00000277269, ENSG00000277324, ENSG00000277357, ENSG00000277427, ENSG00000277444, ENSG00000277502, ENSG00000277511, ENSG00000277583, ENSG00000277599, ENSG00000277782, ENSG00000277809, ENSG00000277967, ENSG00000277994, ENSG00000278013, ENSG00000278050, ENSG00000278083, ENSG00000278144, ENSG00000278217, ENSG00000278773, ENSG00000278822, ENSG00000278922, ENSG00000278952, ENSG00000278969, ENSG00000278993, ENSG00000278997,
ENSG00000279022, ENSG00000279035, ENSG00000279036, ENSG00000279048, ENSG00000279063, ENSG00000279069, ENSG00000279086, ENSG00000279093, ENSG00000279114, ENSG00000279117, ENSG00000279119, ENSG00000279123, ENSG00000279140, ENSG00000279164, ENSG00000279166, ENSG00000279174, ENSG00000279183, ENSG00000279227, ENSG00000279253, ENSG00000279257, ENSG00000279271, ENSG00000279283, ENSG00000279306, ENSG00000279322, ENSG00000279363,
ENSG00000279369, ENSG00000279372, ENSG00000279407, ENSG00000279410, ENSG00000279441, ENSG00000279446, ENSG00000279450, ENSG00000279473, ENSG00000279491, ENSG00000279539, ENSG00000279569, ENSG00000279576, ENSG00000279579, ENSG00000279584, ENSG00000279599, ENSG00000279602, ENSG00000279605, ENSG00000279610, ENSG00000279619, ENSG00000279631, ENSG00000279650, ENSG00000279663, ENSG00000279672, ENSG00000279673, ENSG00000279676,
ENSG00000279689, ENSG00000279691, ENSG00000279692, ENSG00000279708, ENSG00000279711, ENSG00000279713, ENSG00000279742, ENSG00000279744, ENSG00000279753, ENSG00000279809, ENSG00000279824, ENSG00000279827, ENSG00000279840, ENSG00000279865, ENSG00000279877, ENSG00000279879, ENSG00000279884, ENSG00000279886, ENSG00000279900, ENSG00000279901, ENSG00000279908, ENSG00000279925, ENSG00000279930, ENSG00000279988, ENSG00000280032,
ENSG00000280035, ENSG00000280046, ENSG00000280087, ENSG00000280127, ENSG00000280129, ENSG00000280132, ENSG00000280161, ENSG00000280163, ENSG00000280177, ENSG00000280178, ENSG00000280187, ENSG00000280211, ENSG00000280233, ENSG00000280247, ENSG00000280277, ENSG00000280303, ENSG00000280354, ENSG00000280359, ENSG00000280367, ENSG00000280407, ENSG00000280414, ENSG00000280417, ENSG00000280419, ENSG00000280426, ENSG00000280440,
ENSG00000280530, ENSG00000280554, ENSG00000280560, ENSG00000280571, ENSG00000280603, ENSG00000280607, ENSG00000280671, ENSG00000280717, ENSG00000280734, ENSG00000280890, ENSG00000280893, ENSG00000280987, ENSG00000281010, ENSG00000281126, ENSG00000281162, ENSG00000281273, ENSG00000281311, ENSG00000281348, ENSG00000281501, ENSG00000281548, ENSG00000281656, ENSG00000281674, ENSG00000281808, ENSG00000281938, ENSG00000282111,
ENSG00000282199, ENSG00000282278, ENSG00000282527, ENSG00000282682, ENSG00000282827, ENSG00000282836, ENSG00000282840, ENSG00000282870, ENSG00000282988, ENSG00000282995, ENSG00000283023, ENSG00000283064, ENSG00000283117, ENSG00000283142, ENSG00000283143, ENSG00000283189, ENSG00000283196, ENSG00000283224, ENSG00000283228, ENSG00000283233, ENSG00000283234, ENSG00000283263, ENSG00000283299, ENSG00000283321, ENSG00000283352,
ENSG00000283515, ENSG00000283528, ENSG00000283549, ENSG00000283563, ENSG00000283580, ENSG00000283583, ENSG00000283590, ENSG00000283619, ENSG00000283635, ENTPD1-AS1, ENTPD2, ENTPD3-AS1, ENTPD5, ENTPD6, ENTPD7, ENTPD8, ENTR1, ENTREP3, ENY2, EOLA1, EOLA1-DT, EOLA2, EOLA2-DT, EOMES, EP300,
EP300-AS1, EP400, EP400P1, EPAS1, EPB41, EPB41L2, EPB41L4A, EPB41L4A-DT, EPB41L4B, EPB41L5, EPB42, EPC1, EPC1-AS1, EPC2, EPCAM, EPCIP-AS1, EPDR1, EPG5, EPHA1, EPHA2, EPHA3, EPHA4, EPHA5, EPHA5-AS1, EPHA6,
EPHB1, EPHB2, EPHB3, EPHB4, EPHB6, EPHX1, EPHX2, EPHX3, EPM2A, EPM2A-DT, EPM2AIP1, EPN1, EPN3, EPO, EPOR, EPPK1, EPRS1, EPS15, EPS15-AS1, EPS15L1, EPS8, EPS8L1, EPS8L2, EPS8L3, ERAL1,
ERAP1, ERBB2, ERBB3, ERBIN, ERC1, ERC2, ERCC1, ERCC3, ERCC4, ERCC5, ERCC6, ERCC6L2, ERCC6L2-AS1, ERCC8, EREG, ERF, ERFE, ERG28, ERGIC1, ERGIC2, ERGIC3, ERH, ERI1, ERI2, ERI3,
ERICH1, ERICH6-AS1, ERICH6B, ERLEC1, ERLIN1, ERLIN2, ERMAP, ERMARD, ERMN, ERN1, ERN2, ERO1A, ERO1B, ERP29, ERP44, ERV3-1, ERVK3-1, ESAM, ESAM-AS1, ESCO2, ESD, ESF1, ESPL1, ESPN, ESPNL,
ESR1, ESR2, ESRP1, ESRP2, ESRRA, ESRRG, ESS2, ESYT1, ESYT2, ETAA1, ETF1, ETFA, ETFB, ETFBKMT, ETFDH, ETFRF1, ETFRF1P1, ETHE1, ETNK2, ETNPPL, ETS1, ETS2, ETV1, ETV2, ETV3,
ETV4, ETV5, ETV6, EVA1A, EVA1B, EVA1C, EVC, EVI5, EVI5L, EVL, EVPL, EVPLL, EWSR1, EXD1, EXD2, EXD3, EXO1, EXO5, EXOC1, EXOC2, EXOC3L1, EXOC3L4, EXOC4, EXOC5, EXOC6,
EXOC7, EXOC8, EXOG, EXOSC1, EXOSC10, EXOSC2, EXOSC3, EXOSC4, EXOSC5, EXOSC6, EXOSC7, EXOSC8, EXOSC9, EXT1, EXT2, EXTL1, EXTL2, EXTL3, EYA1, EYA2, EYA3, EYA4, EZH1, EZH2, EZR,
EZR-AS1, F11-AS1, F11R, F12, F2, F2R, F2RL3, F3, F5, F7, F8, FAABTP, FAAH, FAAP100, FAAP20, FAAP24, FABP1, FABP3, FABP5, FABP5P3, FADD, FADS1, FADS2, FADS6, FAF1,
FAF2, FAH, FAHD1, FAHD2A, FAIM, FALEC, FAM107B, FAM110A, FAM110B, FAM110C, FAM111A, FAM111A-DT, FAM114A1, FAM114A2, FAM117A, FAM117B, FAM120A, FAM120AOS, FAM120B, FAM120C, FAM124B, FAM131A, FAM131B, FAM131B-AS2, FAM133B,
FAM133FP, FAM135A, FAM135A-AS1, FAM13A, FAM13B, FAM13C, FAM149A, FAM149B1, FAM151B, FAM151B-DT, FAM153CP, FAM157A, FAM161A, FAM161B, FAM162A, FAM162B, FAM167A, FAM168A, FAM168B, FAM169A, FAM169BP, FAM174A, FAM174A-DT, FAM174C, FAM178B,
FAM184A, FAM185A, FAM187A, FAM187B2P, FAM193A, FAM193B, FAM204A, FAM20A, FAM20B, FAM20C, FAM216A, FAM217B, FAM219A, FAM219B, FAM21EP, FAM220A, FAM221B, FAM222A, FAM222A-AS1, FAM222B, FAM227A, FAM227B, FAM228B, FAM229B, FAM234A,
FAM240C, FAM241A, FAM241B, FAM242A, FAM32A, FAM3A, FAM3B, FAM3C, FAM43B, FAM50A, FAM50B, FAM53A, FAM53B, FAM76A, FAM76B, FAM78A, FAM81A, FAM86B1, FAM86B3P, FAM86C1P, FAM86C2P, FAM86EP, FAM86FP, FAM86GP, FAM86HP,
FAM86JP, FAM86KP, FAM86MP, FAM89B, FAM8A1, FAM91A1, FAN1, FANCA, FANCB, FANCD2, FANCG, FANCI, FANCL, FANCM, FANK1, FAR2P3, FARP1, FARP2, FARS2, FARSA, FARSB, FAS, FASN, FASTK, FASTKD1,
FASTKD2, FASTKD3, FASTKD4, FASTKD5, FAT1, FAU, FAUP4, FAXC, FAXDC2, FBF1, FBL, FBLIM1, FBLN1, FBLN2, FBN1, FBN1-DT, FBN2, FBN3, FBRS, FBRSL1, FBXL12, FBXL13, FBXL14, FBXL16, FBXL17,
FBXL18, FBXL19, FBXL19-AS1, FBXL2, FBXL22, FBXL4, FBXL5, FBXL6, FBXL8, FBXL9P, FBXO10, FBXO11, FBXO15, FBXO16, FBXO17, FBXO21, FBXO22, FBXO24, FBXO28, FBXO3, FBXO30, FBXO31, FBXO33, FBXO34, FBXO34-AS1,
FBXO36, FBXO38, FBXO4, FBXO42, FBXO43, FBXO45, FBXO46, FBXO48, FBXO5, FBXO6, FBXO7, FBXO8, FBXO9, FBXW11, FBXW2, FBXW5, FBXW7, FBXW8, FBXW9, FCF1, FCGR2A, FCGRT, FCHO1, FCHO2, FCHSD2,
FCSK, FDFT1, FDPS, FDX1, FDX2, FDXACB1, FDXR, FEM1A, FEM1B, FEN1, FENDRR, FER, FERMT1, FERMT2, FERMT3, FERRY3, FES, FEZF1, FGD2, FGD4, FGD5-AS1, FGD6, FGF14-AS2, FGF14-IT1, FGF17,
FGF18, FGF21, FGF22, FGF5, FGF7, FGF8, FGF9, FGFBP3, FGFR1, FGFR1OP2, FGFR2, FGFR3, FGFR4, FGFRL1, FGGY, FH, FHAD1, FHDC1, FHIP1A, FHIP1A-DT, FHIP2B, FHL1P1, FHL2, FHL3, FHOD1,
FHOD3, FIBCD1, FIBP, FICD, FIG4, FIGN, FIGNL2-DT, FILIP1L, FIP1L1, FIRRM, FIS1, FITM2, FIZ1, FJX1, FKBP10, FKBP11, FKBP14, FKBP15, FKBP1B, FKBP2, FKBP3, FKBP4, FKBP5, FKBP7, FKBP8,
FKBP9, FKBPL, FKRP, FKTN, FKTN-AS1, FLAD1, FLCN, FLII, FLJ13224, FLJ30679, FLJ33534, FLJ38576, FLNA, FLNB, FLNC, FLNC-AS1, FLOT1, FLT3LG, FLVCR1, FLVCR1-DT, FLVCR2, FLYWCH1, FLYWCH2, FMC1, FMC1-LUC7L2,
FMN1, FMN2, FMNL1, FMNL2, FMNL3, FMO5, FMR1, FMR1-AS1, FN1, FN3K, FN3KRP, FNBP1, FNBP1L, FNBP4, FNDC1, FNDC1-AS1, FNDC10, FNDC11, FNDC3A, FNDC3B, FNDC4, FNDC5, FNIP1, FNIP2, FNTA,
FNTB, FO704657.1, FOCAD-AS1, FOS, FOSB, FOSL1, FOSL2, FOXA1, FOXA2, FOXA3, FOXC1, FOXD1, FOXD3, FOXD3-AS1, FOXH1, FOXJ1, FOXJ2, FOXJ3, FOXK1, FOXK2, FOXL1, FOXM1, FOXN2, FOXN3, FOXN3-AS1,
FOXO1, FOXO3, FOXP1, FOXP2, FOXP4, FOXP4-AS1, FOXRED1, FOXRED2, FP565171.1, FPGS, FPGT, FPGT-TNNI3K, FRA10AC1, FRAS1, FRAT1, FREM1, FRG1, FRG1-DT, FRG1BP, FRG1CP, FRG1HP, FRMD3-AS1, FRMD4A, FRMD5, FRMD6,
FRMD6-AS1, FRMD8, FRS3, FSAF1, FSCN1, FSCN3, FSD1, FSIP1, FST, FSTL3, FTCD, FTCD-AS1, FTCDNL1, FTH1, FTL, FTO, FTSJ1, FTSJ3, FTX, FUBP3, FUCA1, FUCA2, FUNDC1, FUNDC2, FUOM,
FURIN, FUS, FUT1, FUT3, FUT4, FUT5, FUT6, FUT8, FUZ, FXN, FXR1, FXR2, FXYD1, FXYD2, FXYD5, FXYD6, FXYD7, FYB2, FYCO1, FYN, FYRD1, FYTTD1, FZD1, FZD2, FZD4,
FZD4-DT, FZD6, FZD8, FZD9, FZR1, G2E3, G3BP1, G3BP2, G6PC3, G6PD, GAA, GAB1, GAB2, GABARAP, GABARAPL1, GABARAPL2, GABBR1, GABBR2, GABPA, GABPB1, GABPB2, GAD1, GADD45A, GADD45B, GADD45GIP1,
GAK, GAL3ST1, GAL3ST2, GAL3ST4, GALE, GALK1, GALK2, GALM, GALNS, GALNT1, GALNT11, GALNT12, GALNT13, GALNT16, GALNT18, GALNT2, GALNT4, GALNT6, GALNT7, GALNT7-DT, GALNT8, GALT, GAMT, GAN, GANC,
GAPDH, GAPVD1, GAR1, GAR1-DT, GAREM2, GARS1, GART, GAS1, GAS1RR, GAS2, GAS2L1, GAS2L2, GAS5, GAS7, GASK1B, GASK1B-AS1, GATA1, GATA2, GATA4, GATA5, GATA6, GATA6-AS1, GATAD1, GATAD2B, GATB,
GATC, GATD1, GATD1-DT, GATM, GBA1, GBA1LP, GBX1, GCA, GCAT, GCC1, GCC2, GCC2-AS1, GCFC2, GCGR, GCH1, GCHFR, GCK, GCKR, GCLC, GCLM, GCM2, GCN1, GCNT1, GCSH, GDAP1L1,
GDAP2, GDE1, GDF15, GDF5, GDF7, GDF9, GDI1, GDI2, GDNF, GDPD1, GDPD5, GDPGP1, GEM, GEMIN2, GEMIN5, GEMIN6, GEMIN7, GEMIN8, GEN1, GET1, GET3, GET4, GFAP, GFER, GFI1,
GFI1B, GFM1, GFM2, GFOD1, GFOD2, GFPT1, GFUS, GFY, GGA1, GGA3, GGACT, GGCT, GGCTP1, GGCX, GGH, GGN, GGNBP2, GGPS1, GGT1, GGT5, GGT6, GGT7, GGTA1, GGTLC1, GH1,
GHDC, GHITM, GHR, GHRHR, GHRL, GID4, GID8, GIGYF1, GIGYF2, GIHCG, GIN1, GINM1, GINS2, GINS3, GINS4, GIPC1, GIPC2, GIPR, GIRGL, GIT1, GIT2, GJA3, GJB1, GJB2, GJB6,
GJC1, GJC3, GK, GK5, GKAP1, GLA, GLB1, GLB1L, GLB1L3, GLCCI1, GLCE, GLDC, GLE1, GLG1, GLI1, GLI3, GLI4, GLIPR1L1, GLIPR2, GLIS2, GLIS2-AS1, GLIS3, GLMN, GLMP, GLO1,
GLOD4, GLOD5, GLRA1, GLRX, GLRX2, GLRX5, GLS, GLS2, GLT8D2, GLTC1, GLTP, GLTPD2, GLUD1, GLUD1P2, GLUD1P3, GLUD2, GLUL, GLYATL1-AS1, GLYCTK, GLYR1, GM2A, GMCL1, GMDS, GMDS-DT, GMEB2,
GMFB, GMIP, GMNN, GMPPA, GMPPB, GMPR, GMPR2, GMPS, GNA12, GNA13, GNA14, GNA15-DT, GNAI1, GNAI2, GNAI3, GNAL, GNAO1, GNAO1-DT, GNAQ, GNAS, GNAT1, GNAT2, GNAZ, GNB1, GNB1L,
GNB2, GNB4, GNB5, GNE, GNG10, GNG3, GNG4, GNG5, GNG7, GNL1, GNL2, GNL3, GNL3L, GNPAT, GNPDA1, GNPNAT1, GNPTAB, GNPTG, GNRHR2, GNS, GOLGA1, GOLGA2, GOLGA3, GOLGA4, GOLGA4-AS1,
GOLGA5, GOLGA8A, GOLGA8B, GOLGB1, GOLIM4, GOLM2, GOLPH3, GOLPH3L, GOLT1A, GOLT1B, GOPC, GORAB, GORAB-AS1, GORASP1, GORASP2, GOSR1, GOSR2, GOT1, GOT1-DT, GOT2, GP1BB, GP6, GPAA1, GPALPP1, GPAM,
GPANK1, GPAT4, GPATCH11, GPATCH3, GPATCH4, GPBP1, GPBP1L1, GPC1, GPC1-AS1, GPC2, GPC3, GPD1L, GPD2, GPER1, GPHA2, GPHN, GPHRA, GPHRB, GPI, GPKOW, GPLD1, GPN1, GPN2, GPN3, GPNMB,
GPR107, GPR108, GPR137, GPR137B, GPR137C, GPR146, GPR155, GPR157, GPR158, GPR160, GPR161, GPR162, GPR17, GPR176, GPR176-DT, GPR199P, GPR3, GPR35, GPR37L1, GPR6, GPR63, GPR85, GPRC5A, GPRC5B, GPRC5C,
GPRC5D-AS1, GPRIN1, GPS1, GPS2, GPSM1, GPSM2, GPSM3, GPT2, GPX1, GPX3, GPX4, GPX7, GRAMD1A, GRAMD1C, GRAMD4, GRAP2, GRASLND, GRB10, GRB14, GRB2, GRB7, GREB1, GREB1L, GREB1L-DT, GRHL1,
GRHL3, GRHPR, GRIA2, GRIFIN, GRIK1-AS3, GRIK4, GRIN2A, GRIN2C, GRIN2D, GRIN3A, GRIN3B, GRINA, GRIP2, GRIPAP1, GRK2, GRK3, GRK3-AS1, GRK4, GRK5, GRK6, GRM1, GRM2, GRM4, GRM8, GRN,
GRPEL1, GRPEL2, GRSF1, GRWD1, GS1-24F4.2, GSAP, GSC2, GSDMA, GSDMB, GSDMD, GSDME, GSE1, GSG1L, GSK3A, GSK3B, GSK3B-DT, GSKIP, GSN, GSPT1, GSR, GSS, GSTA4, GSTA9P, GSTCD, GSTK1,
GSTM2, GSTM3, GSTO1, GSTO2, GSTP1, GSTZ1, GSX1, GTF2A1, GTF2A1-AS1, GTF2A2, GTF2B, GTF2E1, GTF2E2, GTF2F1, GTF2F2, GTF2H1, GTF2H2C, GTF2H3, GTF2H4, GTF2I, GTF2IP12, GTF2IP4, GTF2IRD1, GTF2IRD1P1, GTF3A,
GTF3C1, GTF3C2, GTF3C2-AS2, GTF3C3, GTF3C4, GTF3C5, GTF3C6, GTPBP1, GTPBP2, GTPBP3, GTPBP4, GTPBP6, GTPBP8, GTSE1, GTSE1-DT, GTSF1, GUCD1, GUK1, GUSB, GUSBP1, GUSBP11, GUSBP2, GVQW3, GXYLT1, GYG1,
GYG2, GYS1, GZF1, GZMA, GZMM, H1-10, H1-2, H1-4, H1-9P, H2AC1, H2AC11, H2AC12, H2AC13, H2AC15, H2AC16, H2AC17, H2AC20, H2AC21, H2AC4, H2AC6, H2AC7, H2AC8, H2AX, H2AZ1, H2AZ2,
H2AZ2-DT, H2BC1, H2BC11, H2BC12, H2BC13, H2BC14, H2BC15, H2BC16P, H2BC17, H2BC18, H2BC21, H2BC26, H2BC4, H2BC5, H2BC7, H2BC8, H3-3A, H3-3B, H3C1, H3C12, H3C4, H3C5P, H3C6, H3C7, H3C9P,
H3P1, H3P41, H4C1, H4C11, H4C12, H4C16, H4C2, H4C8, H4C9, H6PD, HAAO, HABP4, HACD1, HACD2, HACD3, HACL1, HACL2, HADHA, HADHB, HAGH, HAGHL, HAGLR, HAMP, HAND1, HAO1,
HAP1, HAPLN1, HAPSTR1, HAR1B, HARBI1, HARS1, HARS2, HAS3, HASPIN, HAT1, HAUS1, HAUS2, HAUS4, HAUS5, HAUS5-DT, HAUS6, HAUS8, HAVCR1, HAVCR2, HAX1, HBE1, HBG1, HBG2, HBP1, HBS1L,
HBZ, HCCS, HCCS-DT, HCFC1, HCFC1-AS1, HCFC1R1, HCFC2, HCG15, HCG18, HCG20, HCG25, HCG27, HCG9, HCP5, HCRT, HCRTR1, HDAC1, HDAC10, HDAC11, HDAC11-AS1, HDAC2, HDAC4, HDAC4-AS1, HDAC5, HDAC6,
HDAC7, HDAC8, HDDC2, HDGF, HDGFL2, HDHD2, HDHD3, HDHD5-AS1, HDIP1, HDLBP, HEATR1, HEATR3, HEATR4, HEATR5A, HEATR5A-DT, HEATR5B, HEATR6, HEBP1, HEBP2, HECA, HECTD1, HECTD2, HECTD3, HECTD4, HECW2,
HECW2-AS1, HEG1, HEIH, HELLS, HELQ, HELZ2, HEMGN, HEPACAM2, HERC1, HERC3, HERC4, HERC5, HERC6, HERPUD1, HERPUD2, HERPUD2-AS1, HES1, HES2, HES4, HES6, HEXA, HEXA-AS1, HEXB, HEXD, HEXIM1,
HEXIM2, HEY1, HEY2, HEY2-AS1, HFM1, HGFAC, HGH1, HGS, HGSNAT, HHATL, HHEX, HHIP, HHIP-AS1, HIBADH, HIBCH, HID1, HIF1A-AS3, HIF1AN, HIGD1A, HIGD1B, HIGD2A, HIGD2B, HIKESHI, HILPDA, HILPDA-AS1,
HINFP, HINT1, HINT2, HINT3, HIP1, HIP1R, HIPK1, HIPK1-AS1, HIPK2, HIPK3, HIRA, HIRIP3, HIST1H3B, HIST1H3C, HIVEP1, HJURP, HJV, HK1, HK2, HK2-DT, HLA-A, HLA-B, HLA-C, HLA-DMA, HLA-E,
HLA-F, HLA-F-AS1, HLA-H, HLA-K, HLA-L, HLCS, HLCS-AS1, HLF, HLTF, HLTF-AS1, HLX, HM13, HM13-AS1, HM13-IT1, HMBOX1, HMBS, HMCN1, HMG20A, HMG20B, HMGA1, HMGA2, HMGB1, HMGB2, HMGB3, HMGB3P22,
HMGCL, HMGCR, HMGCS1, HMGCS1P1, HMGN1, HMGN2, HMGN2P22, HMGN3, HMGN4, HMGXB3, HMGXB4, HMMR, HMOX1, HMOX2, HMSD, HMX3, HNF1A, HNF1A-AS1, HNF1B, HNF4A, HNF4A-AS1, HNF4G, HNRNPA0, HNRNPA1, HNRNPA2B1
